# phenylacetaldehyde dehydrogenase (NAD+) activity

Organism: Sus scrofa
Source: Gene Ontology annotations
Aspect: molecular function
Evidence codes: ISS sequence or structural similarity

Catalysis of the reaction: 2-phenylacetaldehyde + H2O + NAD+ = 2-phenylacetate + 2 H+ + NADH.

Genes annotated directly (1):
- ALDH2 (aldehyde dehydrogenase 2 family member): enables, ISS

Identifier: GO:0008957
Parent terms: is a aldehyde dehydrogenase (NAD+) activity
